Gene list: PMC7728758-41467 2020 20138 MOESM18 ESM.xlsx-Sheet1-Supplementary Data 16 Top 100 Human Converted Genes Up-Regulated After RANKL Exposure In Mouse Mammary Gland And Tumor In Vitro Cultures
Species: Homo sapiens
Database: Enrichr library Rummagene signatures
Study: PMC7728758
Set type: gene sets mined from supplementary tables of open-access papers
Resource: https://rummagene.com/

Labelled up (97):
- CTNNAL1 (catenin alpha like 1)
- MX2 (MX dynamin like GTPase 2)
- C1QTNF1 (C1q and TNF related 1)
- SPNS3 (SPNS lysolipid transporter 3, sphingosine-1-phosphate (putative))
- CXCL10 (C-X-C motif chemokine ligand 10)
- IFNGR1 (interferon gamma receptor 1)
- CHADL (chondroadherin like)
- CFB (complement factor B)
- CSMD1 (CUB and Sushi multiple domains 1)
- TUBB2B (tubulin beta 2B class IIb)
- HP (haptoglobin)
- RND1 (Rho family GTPase 1)
- BEND5 (BEN domain containing 5)
- FLRT3 (fibronectin leucine rich transmembrane protein 3)
- BIRC3 (baculoviral IAP repeat containing 3)
- SLC5A8 (solute carrier family 5 member 8)
- TNFAIP3 (TNF alpha induced protein 3)
- SLC5A9 (solute carrier family 5 member 9)
- PDE2A (phosphodiesterase 2A)
- PTPRG (protein tyrosine phosphatase receptor type G)
- SCIN (scinderin)
- ARMCX4 (armadillo repeat containing X-linked 4)
- GSDMD (gasdermin D)
- BEND4 (BEN domain containing 4)
- ANO6 (anoctamin 6)
- HPR (haptoglobin-related protein)
- MAPK1 (mitogen-activated protein kinase 1)
- NFKB2 (nuclear factor kappa B subunit 2)
- RNF19B (ring finger protein 19B)
- TRAF1 (TNF receptor associated factor 1)
- PAPSS2 (3'-phosphoadenosine 5'-phosphosulfate synthase 2)
- IFNGR2 (interferon gamma receptor 2)
- LTBP2 (latent transforming growth factor beta binding protein 2)
- TJP3 (tight junction protein 3)
- CCDC141 (coiled-coil domain containing 141)
- MAPK11 (mitogen-activated protein kinase 11)
- PLXNB1 (plexin B1)
- PLXND1 (plexin D1)
- CD47 (CD47 molecule)
- NFKBIE (NFKB inhibitor epsilon)
- EFEMP1 (EGF-like fibulin extracellular matrix protein 1)
- ADAMTS8 (ADAM metallopeptidase with thrombospondin type 1 motif 8)
- HNRNPA3 (heterogeneous nuclear ribonucleoprotein A3)
- EPN2 (epsin 2)
- RELB (RELB proto-oncogene, NF-kB subunit)
- ICAM1 (intercellular adhesion molecule 1)
- ST8SIA4 (ST8 alpha-N-acetyl-neuraminide alpha-2,8-sialyltransferase 4)
- EPGN (epithelial mitogen)
- TRAF2 (TNF receptor associated factor 2)
- EXOC3L4 (exocyst complex component 3 like 4)
- KIAA1328 (KIAA1328)
- CC2D2A (coiled-coil and C2 domain containing 2A)
- HAS2 (hyaluronan synthase 2)
- BCL2L15 (BCL2 like 15)
- DCLK1 (doublecortin like kinase 1)
- MUC15 (mucin 15, cell surface associated)
- BACE2 (beta-secretase 2)
- FAS (Fas cell surface death receptor)
- C3 (complement C3)
- TNIP1 (TNFAIP3 interacting protein 1)
- TRIM47 (tripartite motif containing 47)
- HDAC9 (histone deacetylase 9)
- LBH (LBH regulator of Wnt signaling pathway)
- NRP2 (neuropilin 2)
- DRAM1 (DNA damage regulated autophagy modulator 1)
- TRAF3 (TNF receptor associated factor 3)
- TRAM2 (translocation associated membrane protein 2)
- ECSCR (endothelial cell surface expressed chemotaxis and apoptosis regulator)
- UBD (ubiquitin like modifier D)
- IL18R1 (interleukin 18 receptor 1)
- CXCL16 (C-X-C motif chemokine ligand 16)
- SLCO3A1 (solute carrier organic anion transporter family member 3A1)
- BPIFB1 (BPI fold containing family B member 1)
- PSMB9 (proteasome 20S subunit beta 9)
- LTB (lymphotoxin beta)
- TNF (tumor necrosis factor)
- ZMYND15 (zinc finger MYND-type containing 15)
- IL1B (interleukin 1 beta)
- IGFALS (insulin like growth factor binding protein acid labile subunit)
- PARP14 (poly(ADP-ribose) polymerase family member 14)
- KIFC1 (kinesin family member C1)
- GALNT18 (polypeptide N-acetylgalactosaminyltransferase 18)
- LMNB1 (lamin B1)
- TNFAIP2 (TNF alpha induced protein 2)
- IL23A (interleukin 23 subunit alpha)
- BCL9 (BCL9 transcription coactivator)
- SLC39A4 (solute carrier family 39 member 4)
- FOXA2 (forkhead box A2)
- TAP2 (transporter 2, ATP binding cassette subfamily B member)
- MX1 (MX dynamin like GTPase 1)
- RAB20 (RAB20, member RAS oncogene family)
- NFKBIA (NFKB inhibitor alpha)
- UPP1 (uridine phosphorylase 1)
- CXCR4 (C-X-C motif chemokine receptor 4)
- PLEKHS1 (pleckstrin homology domain containing S1)
- ZMYND19 (zinc finger MYND-type containing 19)
- ADAMTS9 (ADAM metallopeptidase with thrombospondin type 1 motif 9)
